# forebrain neuron differentiation

Organism: Danio rerio
Source: FishEnrichr library Phenotype GeneRIF Predicted zscore
Set type: genes predicted for the term from their co-expression with genes already linked to it

Genes (67):
- cnr1 (cannabinoid receptor 1)
- sim1a (SIM bHLH transcription factor 1a)
- reep6 (receptor accessory protein 6)
- ghsra (growth hormone secretagogue receptor a)
- tgfb1a (transforming growth factor, beta 1a)
- spred2b (sprouty related EVH1 domain containing 2b)
- mmachc (metabolism of cobalamin associated C)
- ndr2 (nodal-related 2)
- cc2d2a (coiled-coil and C2 domain containing 2A)
- ldb2a (LIM domain binding 2a)
- cyp21a2 (cytochrome P450 family 21 subfamily A member 2)
- tbx15 (T-box transcription factor 15)
- hcrt (hypocretin neuropeptide precursor)
- crispld2 (cysteine rich secretory protein LCCL domain containing 2)
- gbp4 (guanylate binding protein 4)
- fgf1a (fibroblast growth factor 1a)
- tfpi2 (tissue factor pathway inhibitor 2)
- gdnfa (glial cell derived neurotrophic factor a)
- mespaa (mesoderm posterior aa)
- egfra (epidermal growth factor receptor a (erythroblastic leukemia viral (v-erb-b) oncogene homolog, avian))
- hsp70.3 (heat shock cognate 70-kd protein, tandem duplicate 3)
- nphs1 (NPHS1 adhesion molecule, nephrin)
- fgf5 (fibroblast growth factor 5)
- opn4xb (opsin 4xb)
- musk (muscle, skeletal, receptor tyrosine kinase)
- nkx2-5 (NK2 homeobox 5)
- draxina (dorsal inhibitory axon guidance protein a)
- cdx1b (caudal type homeobox 1 b)
- aicda (activation induced cytidine deaminase)
- fgf23 (fibroblast growth factor 23)
- kcnip3b (potassium voltage-gated channel interacting protein 3b)
- mef2cb (myocyte enhancer factor 2cb)
- npas4l (neuronal PAS domain protein 4 like)
- galr2b (galanin receptor 2b)
- cyp17a1 (cytochrome P450 family 17 subfamily A member 1)
- pcdh15a (protocadherin-related 15a)
- avpr1ab (arginine vasopressin receptor 1Ab)
- rxfp1 (relaxin family peptide receptor 1)
- amh (anti-Mullerian hormone)
- mul2 (mitochondrial E3 ubiquitin protein ligase 2)
- myod1 (myogenic differentiation 1)
- cxcr2 (C-X-C motif chemokine receptor 2)
- scube1 (signal peptide, CUB domain, EGF-like 1)
- clcn2b (chloride voltage-gated channel 2b)
- spry4 (sprouty homolog 4 (Drosophila))
- tafazzin (tafazzin, phospholipid-lysophospholipid transacylase)
- dnaaf11 (dynein axonemal assembly factor 11)
- pth1b (parathyroid hormone 1b)
- tcf21 (transcription factor 21)
- fosab (Fos proto-oncogene, AP-1 transcription factor subunit b)
- neurog3 (neurogenin 3)
- abrab (actin binding Rho activating protein b)
- wt1a (WT1 transcription factor a)
- sox17 (SRY-box transcription factor 17)
- emx3 (empty spiracles homeobox 3)
- mtf1 (metal-regulatory transcription factor 1)
- p2rx3a (purinergic receptor P2X, ligand-gated ion channel, 3a)
- vegfd (vascular endothelial growth factor D)
- smad7 (SMAD family member 7)
- crb3a (crumbs cell polarity complex component 3a)
- jdp2b (Jun dimerization protein 2b)
- cyp19a1a (cytochrome P450 family 19 subfamily A member 1a)
- ifng1r (interferon gamma related)
- gcgrb (glucagon receptor b)
- tnni1a (troponin I type 1a (skeletal, slow))
- hsp90aa1.2 (heat shock protein 90 alpha family class A member 1, tandem duplicate 2)
- nr5a1a (nuclear receptor subfamily 5, group A, member 1a)
